Retinal pigment epithelium protein (RPE65)
Therapeutic Target Database, clinical trial target

Gene: RPE65
Synonyms: Retinol isomerase; Retinoid isomerohydrolase; Retinal pigment epithelium-specific 65 kDa protein; Meso-zeaxanthin isomerase; Lutein isomerase; All-trans-retinyl-palmitate hydrolase
Class: Carboxylic ester hydrolase
EC number: EC 3.1.1.64
Function: Critical isomerohydrolase in the retinoid cycle involved in regeneration of 11-cis-retinal, the chromophore of rod and cone opsins. Catalyzes the cleavage and isomerization of all-trans-retinyl fatty acid esters to 11-cis-retinol which is further oxidized by 11-cis retinol dehydrogenase to 11-cis-retinal for use as visual chromophore. Essential for the production of 11-cis retinal for both rod and cone photoreceptors. Also capable of catalyzing the isomerization of lutein to meso-zeaxanthin an eye-specific carotenoid. The soluble form binds vitamin A (all-trans-retinol), making it available for LRAT processing to all-trans-retinyl ester. The membrane form, palmitoylated by LRAT, binds all-trans-retinyl esters, making them available for IMH (isomerohydrolase) processing to all-cis-retinol. The soluble form is regenerated by transferring its palmitoyl groups onto 11-cis-retinol, a reaction catalyzed by LRAT (By similarity).

Drugs by highest clinical status
Phase 3: AAV2-hRPE65v2 (modulator)
Phase 2/3: Emixustat (inhibitor)
Phase 1/2: TgAAG76 (modulator); Leber's congenital amaurosis gene therapy (modulator); AAV-RPE65
